Organism: Macaca mulatta
Source: Gene Ontology annotations
Aspect: molecular function
Evidence codes: IEA electronic annotation

Genes annotated directly (2):
- COMMD3 (COMM domain containing 3): enables, IEA
- RNF2 (ring finger protein 2): enables, IEA

GO term: RING-like zinc finger domain binding
Binding to a RING-like zinc finger domain domain of a protein. The RING-like domain is a zinc finger domain that is related to the C3HC4 RING finger domain.
Identifier: GO:0071535
Parent terms: is a protein domain specific binding
